Organism: Caenorhabditis elegans
Source: Alliance of Genome Resources curated wild-type expression

Genes expressed here (22):
- cam-1 (Tyrosine-protein kinase receptor cam-1): (Nematoda Life Stage, in situ reporter) PMID:10476968
- cdh-3 (Cadherin-3): (Nematoda Life Stage, in situ reporter) PMID:9012534
- ceh-16 (Homeobox protein engrailed-like ceh-16): (Nematoda Life Stage, in situ reporter) PMID:15659483
- ceh-20 (Homeobox protein ceh-20): (Nematoda Life Stage, in situ reporter) PMID:15750187
- cki-1 (Cyclin-dependent kinase inhibitor 1): (Nematoda Life Stage, in situ reporter) PMID:9716524
- cnx-1 (Calnexin): (L2 larva Ce, in situ reporter) PMID:30908491
- cye-1 (G1/S-specific cyclin-E): (Nematoda Life Stage, immunohistochemistry) PMID:12606285
- daf-3 (Smad protein daf-3): (Nematoda Life Stage, in situ reporter) PMID:9334330
- dpy-19 (C-mannosyltransferase dpy-19): (Nematoda Life Stage, in situ reporter) PMID:11023868
- egl-18 (Putative transcription factor egl-18): (Nematoda Life Stage, in situ reporter) PMID:23633508
- hbl-1 (C2H2-type domain-containing protein;Hunchback-like protein): (Nematoda Life Stage, in situ reporter) PMID:9917360
- kcnl-2 (Calmodulin-binding domain-containing protein): (Nematoda Life Stage, in situ reporter) PMID:24040423
- lin-14 (Protein lin-14): (Nematoda Life Stage, immunohistochemistry) PMID:2922060; (Nematoda Life Stage, immunohistochemistry) PMID:1916265
- nhr-168 (Nuclear Hormone Receptor family): (Nematoda Life Stage, in situ reporter) PMID:11997343
- nhr-25 (Nuclear hormone receptor family member nhr-25): (Nematoda Life Stage, in situ reporter) PMID:10772806
- peb-1 (FLYWCH-type zinc finger-containing protein peb-1): (Nematoda Life Stage, immunohistochemistry) PMID:15581870
- plx-1 (Sema domain-containing protein): (Nematoda Life Stage, in situ reporter) PMID:11959816
- pry-1 (Axin-like protein pry-1): (Nematoda Life Stage, in situ reporter) PMID:12023307
- rnt-1 (Runt-related transcription factor rnt-1): (Nematoda Life Stage, in situ reporter) PMID:16236764
- scc-1 (Sister chromatid cohesion protein 1): (Nematoda Life Stage, immunohistochemistry) PMID:12808038
- sox-2 (HMG box domain-containing protein;Transcription factor sox-2): (Nematoda Life Stage, RNA in situ) PMID:26153233
- ztf-6 (Zinc finger protein ztf-6): (L2 larva Ce, in situ reporter) PMID:29301976; (L1 larva Ce, in situ reporter) PMID:29301976

Structure: V5L
Seam hypodermal cell, postembryonic blast cell
Identifier: WBbt:0004890
Parent terms: is a seam cell; is a V cell
